small hippocampus
Mus musculus (genes given as human orthologs), Harmonizome dataset MPO Gene-Phenotype Associations

reduced size of the deep lying structure of the cerebrum involved with memory storage and spatial navigation (Mammalian Phenotype Ontology, MP_0008283)

Link: http://www.informatics.jax.org/searches/Phat.cgi?id=MP:0008283
Set type: phenotype
Association: gene-phenotype associations from phenotyping studies of knockout mice
Measurement: association by various assays depending on phenotype

Genes (25):
MKKS, ZDHHC17, HSF2, SOX11, CLCN3, BBS1, CHD7, AK8, ARL4D, CDK5RAP2, UBE3B, USP14, CPLX2, EFHC1, BBS4, MBOAT7, FOXG1, ZBTB18, BDNF, PPP1R9B, BBS2, LRRTM1, OTX1, RPS7, ARL6
